# peripheral vascular disease

Organism: Homo sapiens
Source: Alliance of Genome Resources disease annotations
Evidence codes: IAGP association of genotype and phenotype; IDA direct assay; IEA electronic annotation; IEP expression pattern

A vascular disease that is characterized by obstruction of vessels not within the coronary, aortic arch vasculature, or brain.

Associated genes (10):
- ADM (adrenomedullin): marker, IEP PMID:15350700
- APOH (apolipoprotein H): implicated, IDA PMID:17626983
- CST3 (cystatin C): marker, IEP PMID:19761940
- FAS (Fas cell surface death receptor): marker, IEP PMID:17075777
- IL6 (interleukin 6): implicated, IDA PMID:19397692
- LIPC (lipase C, hepatic type): implicated, IAGP PMID:18413186
- MBL2 (mannose binding lectin 2): implicated, IAGP PMID:15295097
- MSTN (myostatin): marker via orthology, IEA based on Mstn (Rno)
- SELL (selectin L): implicated via orthology, IEA based on Sell (Rno)
- TNFRSF11B (TNF receptor superfamily member 11b): marker, IEP PMID:16115489

Shown not to apply (1):
HFE

Further genes annotated to more specific terms (229):
EP300, IGF1, ATG7, AKR1B1, NOS3, CRHR1, CCL5, NPY, PTEN, DAB2IP, MMP2, IGFBP1, MIR223, PNKP, CCN2, CD28, VPS26A, HFE, BMP10, PIK3CA, CRP, ATM, BDNF, FLT1, BIK,
ANGPT2, VDR, APOC3, PDGFRB, AGER, GCH1, AOC3, CRB1, CENPC, MMP14, BCL2, APOA4, ITGB3, GGT1, GSTM1, NRP1, CYBA, FERMT1, BCOR, VEGFA, SCN9A, AKT1, GSR, PLK4, MDM2,
PLAT, KDM1A, PDX1, NPY5R, HRAS, KEAP1, APOB, PPARGC1A, TP73, ENG, F5, IGF1R, IL1RN, CD34, NOS2, IL18, ELN, MYSM1, NGF, NR3C1, FASLG, ACE2, ACVRL1, HIF1A, HLA-DQB1,
CCN1, NPY2R, TNF, IL1B, AQP4, LPA, HLA-A, F7, TGFB1, UCN, ALDH3B2, OCLN, NUTF2, APOE, KDR, ADAMTS9-AS2, P2RY12, TRPA1, STN1, PCNA, GSTT1, NPR3, B2M, TP53, VCAM1,
SGF29, TLR4, THBS1, SOD1, GDF2, MESP1, ADIPOQ, HLA-B, CD40, BAX, IL10, PF4, CFB, ICAM1, MMP9, ITGA2, COL5A2, PTPN1, SOX18, EDN1, ACP1, F13A1, CD59, FBN1, GH1,
MIR320A, A2M, MIR21, PON1, GLUL, EPO, GPX1, LTA, CD40LG, ROBO1, DLL4, GLO1, FGF2, PIK3CG, SLIT2, IREB2, BECN1, PF4V1, KCNJ10, SERPINE1, NOS1, BDKRB1, LINC02210-CRHR1, PIK3R5, F3,
COL6A3, IFNG, SERPINF1, FN1, GAPDH, SOD2, ELOVL4, CALU, MRE11, PTK2B, PPARG, ITGAM, ENPP2, IL6R, INS, MTHFR, ADRB3, GP1BA, NPPA, ITGA4, SPARC, HLA-DRB1, MAP3K8, INSR, TP63,
RETN, NFE2L2, CASP3, F2, NPY1R, ATR, CTSS, ALDH3B1, AQP1, MIR499A, CORO1C, CCL2, CDKAL1, MIR423, PROC, HSPA8, HSPA2, SERPINA4, AGT, EGFR, TIMM44, ANGPT1, PGF, CXCL10, HNRNPK,
CASP9, UTS2, CFH, VTN, PDGFB, SMAD4, SRSF6, ACE, VWF, CLU, CLDN1, IL1A, XRCC1, CALD1, CAT, SOD3, GC, WFS1, FUCA1, ANG, HDAC4, VEGFB, IL2, BAK1, TREM1,
MFN2, RBP4, CXCL12, HGF

Identifier: DOID:341
Synonyms: peripheral angiopathies; peripheral angiopathy; peripheral vascular diseases
Parent terms: is a vascular disease
Child terms with annotated genes: peripheral artery disease (12); Raynaud disease (5); diabetic angiopathy (176); telangiectasis (35); thromboangiitis obliterans (8); mesenteric vascular occlusion (2); retinal vascular occlusion (21); renal artery disease (5); phlebitis (2); erythromelalgia (1); priapism (3)
